Histone H3.1 complex (human)
Homo sapiens, Enrichr library CORUM

Set type: subunits of a protein complex or assembly
Resource: http://mips.helmholtz-muenchen.de/genre/proj/corum/

Genes (10):
- IPO4 (importin 4)
- H3C10 (H3 clustered histone 10)
- ASF1B (anti-silencing function 1B histone chaperone)
- RBBP4 (RB binding protein 4, chromatin remodeling factor)
- CHAF1B (chromatin assembly factor 1 subunit B)
- CHAF1A (chromatin assembly factor 1 subunit A)
- HAT1 (histone acetyltransferase 1)
- ASF1A (anti-silencing function 1A histone chaperone)
- H4C16 (H4 histone 16)
- NASP (nuclear autoantigenic sperm protein)
